Gene list: NCI-H2444
Species: Homo sapiens
Database: Harmonizome dataset COSMIC Cell Line Gene CNV Profiles
Description: disease: non-small cell lung cancer (Cell Line Ontology, CLO_0008076)
Set type: cell line
Association: gene-cell line associations by copy number variation of gene across cell lines
Measurement: copy number variation by microarray

High copy number (418):
MIR4326, BIRC7, LOC63930, BHLHE23, FLJ16779, DSN1, YTHDF1, HAR1A, MIR3196, HAR1B, ARFGAP1, LINC00029, CHRNA4, MIR124-3, COL20A1, LOC339568, NKAIN4, RAB5IF, VSTM2L, OPRL1, ZBTB46, LIME1, SLC2A4RG, ABHD16B, ARFRP1,
SRMS, PRPF6, UCKL1, MROH8, SOX18, TCFL5, NPBWR2, SAMHD1, FNDC11, PPDPF, TCEA2, SLA2, MTCL2, MIR941-1, MIR941-3, DIDO1, ZGPAT, TGIF2-RAB5IF, DPH3P1, PTK6, TTI1, GID8, MYL9, MIR647, TLDC2,
HELZ2, MIR1914, ZNF512B, DNAJC5, ADIG, TPD52L2, C20orf204, SAMD10, NDRG3, KCNQ2, RBL1, SLC17A9, EEF1A2, ARHGAP40, TGIF2, COL9A3, RGS19, UCKL1-AS1, GMEB2, CTNNBL1, SP8, RTEL1-TNFRSF6B, TGM2, GHRH, CST9,
CST2, CST1, RTEL1, CST4, SPAG4, RPN2, CST3, NTSR1, ROMO1, ERGIC3, RPL23P8, TNFRSF6B, MANBAL, CST9L, OGFR, RBM12, NFS1, FER1L4, MRGBP, ABCB5, DLGAP4, LINC00659, CPNE1, STMN3, LOC100287792,
OGFR-AS1, RPRD1B, NORAD, EPB41L1, CST8, SRC, SNORA71A, RALGAPB, SNHG17, SNHG11, SNORA71B, SNORA71C, AAR2, SEMA3A, SLCO4A1, SEMA3E, LINC00489, LBP, KIAA1755, RBM39, BPI, CST13P, SNORA71D, HRH3, SCAND1,
CSTL1, LSM14B, GZF1, PCLO, CNBD2, SACK1C, PIGT, NXT1, EIF6, SS18L1, DBNDD2, SDC4, SYS1, TP53TG5, PSMA7, MMP24, MMP24OS, NAPB, MTG2, GDF5, SYS1-DBNDD2, CST11, RBPJL, PROCR, WFDC2,
CEP250, PHF20, GDF5-AS1, C20orf173, MATN4, RAE1, CRMA, MIR4325, MIR1-1HG, TRPC4AP, MKRN7P, SPO11, ZNF334, SLC35H1, EDEM2, ELMO2, MIR133A2, MTRNR2L3, NCOA5, CDH22, NNAT, MIR1-1, MIR499B, RBM38, MIR499A,
SLC12A5, PTPRT, SLPI, CD40, BLCAP, WFDC5, KCNS1, FAM209A, WFDC12, BMP7, ADRM1, OCSTAMP, MIR4532, SLC2A10, STK4, FAM209B, RPS21, LAMA5, GATA5, RBBP8NL, PCK1, RTF2, GSS, MYH7B, GCNT7,
PRPS1L1, SCARNA15, MIR3616, TP53RK, MIR4758, CABLES2, OSBPL2, PI3, ACSS2, MIR5095, ZBP1, SLC13A3, STK4-DT, CTCFL, HDAC9, SEMG1, SNX13, SEMG2, MIR4533, MIMS2, MIR646HG, FAM217B, HMGB3P1, TFAP2C, AURKA,
L3MBTL1, MIR644A, MIR1257, CSE1L, EDN3, PREX1, DYNLRB1, KCNB1, SYCP2, PMEPA1, PPP1R3D, RAB22A, GGT7, MAP1LC3A, ARFGEF2, CIMIP1, SGK2, CDH26, TOMM34, SRSF6, NCOA6, TP53INP2, LINC00494, OSER1-DT, MYBL2,
TAF4, JPH2, SNORD12B, NELFCD, ZFAS1, YWHAB, SNORD12, PIGU, ZMYND8, VAPB, KCNK15, ATP5F1E, SNORD12C, CTSZ, ADA, CCN5, NPEPL1, NCOA3, LOC100506384, ZNFX1, CASS4, PPP4R1L, STAU1, TUBB1, SLMO2-ATP5E,
R3HDML, EYA2, GTSF1L, GNAS, AHR, PTGIS, PABPC1L, OSER1, DDX27, STX16, PHACTR3, RIMS4, ZNF831, ITCH, CSTF1, APCDD1L, PRELID3B, APCDD1L-DT, IFT52, LOC100131496, TTPAL, GNAS-AS1, MIR3646, SLC9A8, FITM2,
HNF4A, B4GALT5, UBE2V1, SULF2, RNF114, PEDS1-UBE2V1, GDAP1L1, TOX2, SPATA2, LINC01620, MIR296, SNAI1, MIR298, PEDS1, MC3R, AGR3, AGR2, CRPPA, CEBPB, SERINC3, TSPAN13, PKIG, CDH4, SOSTDC1, MEOX2,
AGMO, ANKMY2, MOCS3, PARD6B, LRRC72, MIR645, DPM1, KCNG1, BCAS4, SNORD56, RIPOR3, MIR3194, ADNP, PTPN1, SALL4, ATP9A, NFATC2, CBLN4, ZFP64, DOK5, CYP24A1, TSHZ2, MIR4756, BCAS1, ZNF217,
SUMO1P1, PFDN4, MACROD2-AS1, GOLGA7, GINS4, GPAT4, ANK1, AP3M2, PLAT, IKBKB, SLC20A2, POLB, NKX6-3, VDAC3, KAT6A, DKK4, SMIM19, SFRP1, SEPTIN14P20, CHRNB3, PCMTD2, MYT1, MACROD2, CHRNA6, MIR4469,
THAP1, RNF170, LOC284788, ZMAT4, FOXA2, THBD, LINC02902, SSTR4, LINC00525, PKD1L1-AS1, LINC00261, LINC00656, CD93, HOOK3, POTEA, FNTA, HGSNAT, SUN3, UPP1, SDK1, HUS1, C7orf57, PKD1L1, TNS3, SEMA3D,
ABCA13, LSM1, LINC03042, BAG4, STAR, FGFR1, PLPP5, EIF4EBP1, ASH2L, LETM2, NSD3, DDHD2, ADRB3, BZW2, GOT1L1, ADAM6, FAM30A, LINC00226

Low copy number (14):
- RHD (Rh blood group D antigen)
- SLFN11 (schlafen family member 11)
- KRTAP2-3 (keratin associated protein 2-3)
- KRTAP2-4 (keratin associated protein 2-4)
- MMP23A (matrix metallopeptidase 23A (pseudogene))
- SLC35E2A (solute carrier family 35 member E2A (pseudogene))
- CDK11B (cyclin dependent kinase 11B)
- CDK11A (cyclin dependent kinase 11A)
- OR52N5 (olfactory receptor family 52 subfamily N member 5)
- CFHR3 (complement factor H related 3)
- CFHR1 (complement factor H related 1)
- CES1P1 (carboxylesterase 1 pseudogene 1)
- OR52N1 (olfactory receptor family 52 subfamily N member 1)
- ALG1L2 (ALG1 chitobiosyldiphosphodolichol beta-mannosyltransferase like 2)
